Staccato cry
Homo sapiens, Human Phenotype Ontology gene annotations

A type of cry that is abnormal because it is consists of unusually shortened and detached vocalizations.

Identifier: HP:0025431
Parent terms: is a Abnormal cry

Genes with this phenotype in their diseases (1):
- TSPYL1 (TSPY like 1): sudden infant death-dysgenesis of the testes syndrome (OMIM:608800)
